Organism: Drosophila melanogaster
Source: Alliance of Genome Resources disease annotations
Evidence codes: IEA electronic annotation

Associated genes (17):
- dhd (deadhead): marker via orthology, IEA based on TXN (Hsa)
- Trx2 (Thioredoxin 2): marker via orthology, IEA based on TXN (Hsa)
- CG7497 (uncharacterized protein): implicated via orthology, IEA based on Ptger4 (Rno)
- Octbeta3R (Octopamine beta3 receptor): implicated via orthology, IEA based on Adrb2 (Rno)
- Hasp (Hig-anchoring scaffold protein): implicated via orthology, IEA based on CD55 (Hsa)
- Dcp-1 (Death caspase-1): marker via orthology, IEA based on CASP3 (Hsa)
- Acer (Angiotensin-converting enzyme-related): implicated via orthology, IEA based on Ace (Rno)
- Nurf-38 (Nucleosome remodeling factor - 38kD): implicated via orthology, IEA based on PPA2 (Sce)
- TrxT (Thioredoxin T): marker via orthology, IEA based on TXN (Hsa)
- mys (myospheroid): marker via orthology, IEA based on ITGB2 (Hsa)
- Octbeta2R (Octopamine beta2 receptor): implicated via orthology, IEA based on Adrb2 (Rno)
- Stat92E (Signal-transducer and activator of transcription protein at 92E): marker via orthology, IEA based on Stat6 (Rno)
- fw (furrowed): implicated via orthology, IEA based on CD55 (Hsa)
- Drice (Death related ICE-like caspase): marker via orthology, IEA based on CASP3 (Hsa)
- CG13473 (uncharacterized protein): marker via orthology, IEA based on TXN (Hsa)
- Decay (Death executioner caspase related to Apopain/Yama): marker via orthology, IEA based on CASP3 (Hsa)
- Ance (Angiotensin converting enzyme): implicated via orthology, IEA based on Ace (Rno)

Further genes annotated to more specific terms (13):
- Mhc (Myosin heavy chain)
- Tace (tace)
- FoxP (Forkhead box P)
- Hr3 (Hormone receptor 3)
- Gel (Gelsolin)
- Egfr (Epidermal growth factor receptor)
- Dsp1 (Dorsal switch protein 1)
- Gprk1 (G protein-coupled receptor kinase 1)
- RpS6 (Ribosomal protein S6)
- Hsc70-3 (Heat shock protein 70 cognate 3)
- qua (quail)
- Sh (Shaker)
- Sirt1 (Sirtuin 1)

Disease: myocarditis
An extrinsic cardiomyopathy that is characterized as an inflammation of the heart muscle.
Identifier: DOID:820
Synonyms: Carditis; Myocardial Inflammation; Myocarditides
Parent terms: is a cardiomyopathy; is a extrinsic cardiomyopathy
Child terms with annotated genes: neonatal nephrocutaneous inflammatory syndrome (1); neonatal inflammatory skin and bowel disease 1 (1); autoimmune myocarditis (12); rheumatic myocarditis (3)
